Curated Gene Ontology annotations of one organism
Evidence codes: ISS sequence or structural similarity

2-methylisocitrate dehydratase activity (molecular function, GO:0047456)
- acnA (Aconitate hydratase A): enables, ISS

3-oxoacyl-[acyl-carrier-protein] reductase (NADPH) activity (molecular function, GO:0004316)
- fabG (3-oxoacyl-[acyl-carrier-protein] reductase FabG): enables, ISS

4 iron, 4 sulfur cluster binding (molecular function, GO:0051539)
- acnA: enables, ISS

5'-3' DNA helicase activity (molecular function, GO:0043139)
- dnaB (Replicative DNA helicase DnaB): enables, ISS

ATP hydrolysis activity (molecular function, GO:0016887)
- dnaB: enables, ISS

DNA polymerase activity (molecular function, GO:0034061)
- polA (DNA polymerase I): enables, ISS

L-aspartate:2-oxoglutarate transaminase activity (molecular function, GO:0004069)
- aatA (Probable aspartate/prephenate aminotransferase): enables, ISS

L-glutamate:prephenate transaminase activity (molecular function, GO:0033854)
- aatA: enables, ISS

NAD binding (molecular function, GO:0051287)
- udg (UDP-glucose 6-dehydrogenase): enables, ISS

NADP binding (molecular function, GO:0050661)
- fabG: enables, ISS

UDP-glucose 6-dehydrogenase activity (molecular function, GO:0003979)
- udg: enables, ISS

aconitate hydratase activity (molecular function, GO:0003994)
- acnA: enables, ISS

dihydrolipoyllysine-residue succinyltransferase activity (molecular function, GO:0004149)
- sucB (Dihydrolipoyllysine-residue succinyltransferase component of 2-oxoglutarate dehydrogenase complex): enables, ISS

enoyl-[acyl-carrier-protein] reductase (NADH) activity (molecular function, GO:0004318)
- fabI (Enoyl-[acyl-carrier-protein] reductase [NADH] FabI): enables, ISS

identical protein binding (molecular function, GO:0042802)
- fabI: enables, ISS

isocitrate dehydrogenase (NADP+) activity (molecular function, GO:0004450)
- icd (Isocitrate dehydrogenase [NADP]): enables, ISS

mRNA 3'-UTR binding (molecular function, GO:0003730)
- acnA: enables, ISS

mRNA binding (molecular function, GO:0003729)
- acnA: enables, ISS

oxoglutarate dehydrogenase (succinyl-transferring) activity (molecular function, GO:0004591)
- sucA (2-oxoglutarate dehydrogenase E1 component): enables, ISS

peptidoglycan glycosyltransferase activity (molecular function, GO:0008955)
- mrcA (Penicillin-binding protein 1A): enables, ISS

phosphatidate cytidylyltransferase activity (molecular function, GO:0004605)
- cdsA (Phosphatidate cytidylyltransferase): enables, ISS

protein homodimerization activity (molecular function, GO:0042803)
- hemF (Oxygen-dependent coproporphyrinogen-III oxidase): enables, ISS

pyruvate, phosphate dikinase activity (molecular function, GO:0050242)
- ppdK (Pyruvate, phosphate dikinase): enables, ISS

serine-type D-Ala-D-Ala carboxypeptidase activity (molecular function, GO:0009002)
- mrcA: enables, ISS

succinate dehydrogenase (quinone) activity (molecular function, GO:0008177)
- sdhA (Succinate dehydrogenase flavoprotein subunit): enables, ISS

superoxide dismutase activity (molecular function, GO:0004784)
- sodB (Superoxide dismutase [Mn/Fe]): enables, ISS

tRNA dihydrouridine synthase activity (molecular function, GO:0017150)
- dus (Probable tRNA-dihydrouridine synthase): enables, ISS

cytoplasm (cellular component, GO:0005737)
- aatA: located in, ISS
- dnaN (Beta sliding clamp): located in, ISS

plasma membrane (cellular component, GO:0005886)
- yajC (Sec translocon accessory complex subunit YajC): located in, ISS
- sdhA: located in, ISS

fatty acid elongation (biological process, GO:0030497)
- fabI: involved in, ISS
- fabG: involved in, ISS

propionate catabolic process (biological process, GO:0019543)
- acnA: involved in, ISS

tricarboxylic acid cycle (biological process, GO:0006099)
- acnA: involved in, ISS

Organism: Rickettsia typhi str. Wilmington
